Set: PMC10330983-ab-22-0432-Supplementary-Table-11.pdf-67-RARB RARB
Species: Homo sapiens
Database: Enrichr library Rummagene transcription factors
Study: PMC10330983
Set type: gene sets mined from supplementary tables of open-access papers
Resource: https://rummagene.com/

Genes (13):
RBBP8, RARB, RFX3, RBM11, RHBDD1, RIMS2, RFT1, RGS7, RNF10, RBFOX1, REEP3, RASGEF1B, RASGRF2
